Organism: Homo sapiens
Source: TFLink, small- and large-scale evidence (part 1 of 2)

Targets (5427):
TOP2B, IVNS1ABP, ENAH, ZNF449, UBA5, BACE2, DUSP28, CLN8, SIK2, MAN1C1, GLIPR1, NBAS, FKBP5, UCN2, AKNAD1, DYNLT4, BAP1, MRPS23, RPS8, PSAP, NGLY1, ZNF354B, ZNF397, DUSP10, NSUN3,
ASB2, MAP3K21, UBA52, CDKL2, S100A11, RPH3AL, KDF1, IGF2BP3, RAD23A, TTYH2, ZFPL1, TESMIN, GSDME, NDUFAF6, ZNF836, NAALADL2, CAPZA2, GCLM, SLC52A3, OAF, COX6B2, VMP1, FGFR2, DAD1, SLC25A20,
CCNH, USP21, ARHGAP26, TANC1, WDR43, CLDN23, GOLT1B, PDZD11, BCL2L2, TRIM63, DPF1, MUL1, S100P, LMCD1, HOXA1, UBE2V1, APH1B, CDK5RAP1, DUSP13B, EXOC4, ACOX1, TSPAN15, MT2A, MCM7, TFPT,
LAMTOR3, SFN, SPIN1, ATP5F1B, CEP76, SORBS2, WWP1, SH3TC1, LRRC36, SMAD6, TSPAN12, RSBN1, PDIA4, SLFN5, C1orf174, STOML1, CEBPZOS, LY6K, PPP1CC, GATA2, DNAAF11, ARL6IP1, RHOD, SPA17, INHBA,
PRRT4, TSPYL5, KIAA0930, PLEKHA5, DKK1, ATP6V0C, POMT1, ECT2, VASP, CHD1L, EIF4EBP3, RHBDF1, MEF2D, BMPR2, CHST11, ABI2, STOML2, MPC1, TM4SF1, TNFRSF10A, SUCLG2, GADD45A, PCNX3, FABP2, ZNF799,
COL17A1, BZW2, VGLL4, HPS1, CEP95, TMEM41B, SCD, DDI2, PACRG, ERLN, SWI5, ERI3, SSBP4, GMIP, UQCC6, EPB41, SNTA1, AXDND1, SRD5A3, MTCP1, CDC25A, DIP2B, GFRA3, DNASE1, ZKSCAN5,
SYVN1, MRPS6, DDX5, DYNC1LI1, ANKRD33B, NUDT16, DDX3X, DENR, ZNF25, HOXA5, TAF2, KPNA4, SLC18B1, BCAP31, TMUB1, FBXL2, POP7, UBAC1, SPCS3, NCAPD3, PXN, PELO, IGLV3-12, VMAC, CDC42EP3,
ZNF706, CYREN, KRT8, WDR37, ZNF792, EDEM3, ACAD8, FUCA1, RNF166, C15orf62, U2SURP, GIPR, NEURL3, DEDD, EPAS1, GPD1L, SLC50A1, C11orf71, ADAMTS12, TRIB2, ELP3, USP8, ARID2, CAMTA1, PDK3,
OSBPL11, GPR157, SMYD2, LPCAT1, TICAM2, GRK6, TTC39A, GCA, KIAA0319L, NDUFB6, KLHL42, ZNF888, CDA, EYA1, ACOT7, PAGR1, NMT1, DCUN1D3, ITFG2, MFAP3L, USP35, PLEKHG5, ENGASE, DSN1, MEAF6,
CFL1, LRRC71, NOX5, EXTL3, SPDEF, PLAT, HSPA6, C2CD2L, MRPS24, SLC9A7, CHD9, JPH2, COMTD1, KCNK1, COBLL1, MB21D2, SUMO3, BRPF3, LRRC27, NHERF2, PNPLA7, KRTAP13-2, SP6, BDH1, FAM149B1,
CEP89, ZCCHC7, PPP1R14B, PRELID3A, SPIRE1, ATP5ME, LAMTOR5, DRAM2, PADI2, LSM7, IFI44L, LRRC31, VIRMA, NR2F2, AHCYL2, MGST2, TRPS1, CACNG6, TGFBR2, CHRM4, ZNF764, SPATA31G1, USF2, FMNL2, DEAF1,
SH2D1A, REEP3, ARHGAP24, QTGAL, ABCD1, ALKBH2, PDAP1, LRBA, KLRG1, CRCP, RPS14, CIRSR, STOX1, STYXL1, TMBIM4, GALT, GPR107, NYAP1, ZHX1, TG, HOXA9, JUN, PPP6R3, CCL26, CASP9,
TUT1, SYPL1, SMIM20, RNF20, MARCHF5, SPATA20, GAA, ZNF433, DIRAS1, TRAM1, IKBKG, SPTB, USF3, THSD7A, PPP1R3G, UBL3, PSMD9, TBC1D8B, EXOSC1, EXOC5, KRABD4, COA6, HSD11B1L, HNMT, BPTF,
TAF9, HNF4G, TBKBP1, UQCRB, HNRNPR, CCDC50, C16orf86, USP16, POFUT2, SLC49A4, KLF3, SIN3B, SNAI2, YIPF5, LGALS1, MRPL11, ZNF37A, ARMH1, PHPT1, GMEB2, ATG5, NCK2, IL6, ZNF613, DAPP1,
S100A4, MCUB, MDM2, CRISP3, SLC4A4, TINAGL1, ZPLD1, LCA5L, SIX1, PPP1R18, HECTD4, SREBF2, ORC2, RRAS2, ZNF212, CARMIL1, WNK4, PPP2R1B, USP19, PEG10, MMS19, UTRN, RAD18, HSPE1-MOB4, STX17,
ETFB, ZNF513, TMPRSS2, PCK2, STK4, UBE2M, TMEM248, NDST1, CFAP36, EIF4A1, KIAA1217, DIP2C, UNC5CL, EHD4, C2orf92, ADM, SFRP4, SPTBN1, ENC1, CD59, OSBPL7, DBNDD2, SIRT2, TMT1B, BFSP1,
CTSA, KCTD3, TOR4A, JMJD6, ZNF227, FLNB, RIT1, CDKN1A, RAB11B, PIP5KL1, SUCLG1, POLD4, ACBD3, CCT5, COX17, SLC4A2, SAMD12, ELOVL1, ZNF263, OCIAD1, ANKRD18B, COMMD1, TTK, MTCL1, AVPI1,
MAP3K8, DENND5A, SNTB1, PACSIN3, SLC48A1, NCSTN, YBX3, SQSTM1, ZNF41, PIERCE2, MTG1, GULP1, ZNF525, POLR1D, CSTF1, TCF7, SDHAF1, PYM1, DAGLB, ZBTB1, ACTR6, TMPRSS3, NIN, IFT122, IRF2BP2,
GAPVD1, VASH2, DUS1L, PTAR1, SNX14, DGKG, PIGC, THBS1, ZNF432, LRRC1, TIGD4, DYRK3, ZNF625, RSPH6A, MAP2K3, SH3BP4, SCML1, SQOR, GREB1L, SIMC1, INF2, BAIAP2, ACAD10, ZNF395, PLS3,
SERBP1, POGLUT2, C8orf82, CMC1, INAVA, TRAJ7, DDX54, LRRD1, PKN1, UNC13B, CTDSP1, SCARA5, MTM1, UGT2B4, HNRNPDL, SSH3, INPP1, LRRN3, TNNI3, MKI67, YJU2B, AKAP1, NAB2, ITPRIP, SLC25A36,
KLF6, HSD17B6, TGFB1, MRGBP, DLC1, ACTR3C, MORF4L1, KIF13B, ITGB1, CCNDBP1, MAPK13, ATL2, CXXC1, CCR3, TSEN54, SNAP23, DELE1, THEM6, LINS1, KLHL8, NOM1, TTC21A, METRN, GPBP1, ASB9,
TMEM140, IFIT1, AMMECR1L, TYMP, PRICKLE1, RNF114, IER5, RASGEF1C, EXT2, TSPAN4, WDR74, VIL1, PARD3, TUSC1, SRC, FBXL6, MRPS26, SLC22A31, CREM, MLIP, CREB5, SPRED2, AADAT, TFF1, SLC37A1,
GPAT3, SAC3D1, PIGT, GSTO1, SDHD, RAP2B, FOXA1, NWD1, ATP5PD, PPARG, CRTC2, SRRD, FBXO48, RP2, SMIM14, MMADHC, MCEE, KALRN, RMDN3, SNX27, BBOX1, CEP131, ESRRA, TMEM37, GRIFIN,
PIGBOS1, ZNF517, MARCHF3, RPS6KA4, KLHL40, PSORS1C1, KRTAP27-1, FOXO3, MATN2, ANAPC4, PMCH, IGLV3-22, TRBJ2-1, CPD, ARID1A, PHF7, CAPS2, CUL9, SYNGR4, CENPH, SLCO2B1, ARVCF, CTF1, ZBTB35, TANK,
AEBP1, HSPH1, RTP3, EEF1AKMT4-ECE2, PFDN4, NSUN2, STK38L, PAM16, NHS, TUT4, NSUN5, ZNF175, ARMC2, CALM3, MPDZ, NDUFV2, NCDN, THAP1, CCDC6, ACAT1, EXOSC4, OSTF1, LARP4, ARHGEF37, PPT1,
COG2, SUSD6, PPP4R1, PDCD1LG2, ATP5PO, RMDN1, PER3, MCFD2, SLC25A19, PANO1, RNF141, EPHA2, POPDC3, ATP6V0A1, REX1BD, RMC1, SAMD4A, TIGD6, CHP1, SLC10A3, ZNF214, SYDE2, RRP9, LRCH2, DKKL1,
EMP1, STAT6, DKFZp434P228, GGNBP2, ILF2, TRAPPC1, ABHD18, ANKRD10, DMXL1, THAP10, KCNC4, FBXO3, SOX12, HCAR1, MTDH, FOXN3, EFCAB14, TUBA1C, ZNF302, SLC29A1, PEX5, GANC, ADGRF5, SERPINE1, OXR1,
DSTN, KATNBL1, TMEM186, ALAD, FBXO34, RAB5B, WNT5A, TMEM8B, ATP5MC3, SDCBP2, NR1H3, LMAN1L, NRSN2, BNC2, PKP4, SLC15A4, PI4KA, TSLIG2, PIERCE1, SLC38A1, YTHDF1, DPF3, ZNF385A, PSMC6, H2BC15,
FUT7, MROH2B, PABPN1, MLPH, ARPC1B, ZNF600, KIF23, ZNF586, SMIM7, ZNF763, USP37, CLUL1, RASSF8, DTL, TIMM8B, GPN1, CUL4B, IST1, KRI1, FAM89A, RBM43, FARP2, FAAP24, EHD2, RPGR,
MORF4L2, CEP164, SEC61G, EIF2A, PPP1R12C, ARHGAP17, XIAP, DST, DCUN1D4, RPL27, HYLS1, PEX19, RIPK4, LAD1, CRIP2, ERAP1, ENTPD6, ADAM17, SSBP2, TENM4, CCDC91, MCCC2, PRIM2, DYNLT3, NAA50,
GRHL2, TMEM200B, FRK, NUP133, CRABP2, FADS2, HOXA10, DKK2, MYB, FAM162A, VPS11, TBL1XR1, RPAIN, PSTPIP2, MTNR1A, VPS37B, SLC4A1AP, IL6R, ALOX5AP, CIMAP2, CTSD, SMNDC1, THUMPD3, TNS4, NKTR,
ELL2, YPEL5, APOL3, RTL6, PTPRM, MMRN2, KIAA1328, DUSP11, ST6GALNAC4, ADD1, HOXC10, NFXL1, DDR1, TRIM38, ATG4D, COMMD3-BMI1, ATP5F1D, RAET1G, RNF125, TUFM, RUBCN, POM121C, RPL37, ZNF761, SCX,
ARHGAP45, SAMD10, LMBRD1, ANKRD40, VWA7, TMEM260, CUEDC1, PARP2, SNX24, LIMD1, CLPX, ALKBH1, SOCS2, TNFRSF10B, NHP2, PLD6, PDGFC, UNC13D, TMEM105, RHPN1, APLF, NCOA5, MAF1, PSMB11, COL7A1,
RRS1, GCN1, SGMS2, USB1, LHX4, SLC5A11, PDXDC1, TOLLIP, TVP23C, SPHK1, LIMK1, DENND4A, SDC4, FRMD6, BCAP29, SNX3, CEP85L, SMIM31, UTS2B, CHMP1A, ACOX2, MILR1, PPFIA1, ZSCAN2, TESK1,
PPIL6, PANK2, CHAC2, INHA, RCOR3, MTMR4, AK5, SYTL1, PHACTR2, PARL, PIM1, SLC30A9, ORMDL3, UBQLN4, RNF144B, ZNF143, ART1, COX8A, SF3B3, LNPEP, SNX10, ATG16L2, TBC1D22A, TLE5, HPCAL1,
RHOA, VAV3, MRS2, GATAD2A, TMEM107, FSAF1, LONP2, BBX, SOD2, CDV3, FBXL17, ORC3, TRMT44, CHD2, MORC2, MORN2, EXT1, RGP1, EPS8L2, PRR3, SLC25A28, SHLD2, STING1, GRK1, ESPN,
ADGRF3, KCTD5, PRR13, GNPNAT1, TRIM26, MPP7, SLIRP, FAM193B, PTP4A3, TRAV9-2, KRT75, PDP1, TSEN34, ENTR1, CCDC15, UQCC5, DOP1B, ARMC7, MAPKAPK3, SH3D19, ZNF551, CYP27A1, CDC26, RPL22L1, UGT1A6,
SCAP, ANKAR, INTS2, RAB1A, ARHGEF4, TNNI3K, CILK1, SPACA6, CCBE1, DPH3, LNX2, DCST2, NGEF, RDX, ZBTB25, LAMB3, PLAAT3, INTU, YTHDF3, TTC9B, CRTC3, DNAAF10, DNAH11, ST6GAL2, TREX1,
AKAP12, TLCD2, RICTOR, PKM, GABBR2, CRISPLD1, SLC16A1, SNX7, MCOLN2, TBC1D31, MPC2, PAM, TIAL1, FAM50B, NIFK, PDLIM5, POLD1, TATDN1, SAT1, SREBF1, SLC4A11, TRAPPC14, ZKSCAN2, GPR161, ZNF689,
BIRC3, CHKB, ETV4, CHIT1, CREB3L1, PDCD6, LYPLA2, AKR1D1, TNFRSF9, GRAMD2B, RAB24, IFIT2, GPC6, MAPK3, ADH5, RPS3A, NFX1, VEGFC, RFTN2, SLC20A2, SLC30A7, PPP1R13B, CIB1, SRXN1, TRAPPC12,
UBALD2, TNRC6B, MRPL17, PHF19, TCN2, LRRC56, PLIN4, PTPN12, MYO18A, TTC39C, DENND4B, TMEM259, FAM131A, RCBTB1, RUNDC3A, NUDT8, GTPBP8, ARHGAP21, DPP3, RDH13, MDH1B, COMMD7, PHLDA3, TXNL1, KBTBD2,
ZNF844, TAF8, CFAP97, FHOD3, AK2, E2F1, ZNF765, ANXA2R, SLC9A6, ARAP3, YAF2, KRT86, AUH, COX20, ERC1, HSPB6, INAFM2, LAMC1, LAMA3, TEDC1, MAP3K4, ARID5B, GBP6, IL6ST, DCLRE1C,
KRTAP2-3, EDN1, ZCCHC8, CDK6, DAZAP1, STK11, RELT, GLS, CCDC85B, KCNG3, WDR27, RDH14, KLF11, PRR14L, DUSP9, ACER3, MAP1A, CORO1C, TMCC2, UQCC3, HPS4, BROX, SRP54, AP3S2, DZIP1L,
PRR12, SDCCAG8, CHRNA5, USP32, USP49, PCMTD1, EP300, RND3, DYNC1LI2, RTL8A, TNRC6A, SACK1A, IDH1, PLEKHH1, HOXC5, DOCK5, PRELID2, EGR1, TMEM62, SLC25A53, PIR, BCKDHB, ACSL3, CHRNA1, ALPK1,
GSKIP, CCDC71, HDAC1, MICU3, NR4A2, ANP32E, TUBG2, UNC93B1, SELENOI, ARHGAP29, SMPD1, RGS17, ASCC2, PDCL3, STMP1, APLN, CLDN4, SMARCAD1, MYO10, ZDHHC4, TMEM201, ADTRP, PLCD1, UMAD1, BLVRB,
AQP7, TOM1L2, FHL3, CIDEC, TBCC, CXorf66, RNF208, MAP4, RHOQ, NT5E, ADCY7, SH3GL1, CATSPER4, DAW1, DUSP3, DENND1B, ZBTB7A, ESAM, RILP, ATP8B1, BAD, UFD1, TTC38, ATXN7L3, FAF1,
HES1, FOXF2, NUB1, C1orf226, TRIM23, ALG9, RALBP1, CALU, TGFBI, MAP1B, MSMO1, ITSN2, MKLN1, MRC2, IMMT, ITPR1, TNRC18, TUBB4B, NSMCE2, CUX1, THAP8, SUN2, SALL4, CXADR, CHTF18,
ADK, ARAF, TMED5, CAPNS1, MDH2, PER1, CD8A, TMEM38A, JTB, SERPINI1, LPXN, COX4I1, PNPT1, RBAK-RBAKDN, ZBTB40, CDH3, IQCB1, FAM8A1, WARS1, MAP1LC3B, ABHD12, CNPY2, SOCS4, NOSIP, PTBP1,
SIK3, TECPR2, NFIA, UBE2E1, IFITM2, C8orf33, FAM174B, CHST15, CSTB, TTLL3, ARHGAP12, PGK1, PLEKHA8, ZNF165, RBFOX2, HIBADH, FAHD2A, GCNT3, INTS6, ZBTB42, H2AC6, LIN54, NDUFA10, TACO1, ARHGEF11,
LAMP2, RARS2, CINP, POU2F3, EPG5, ESPL1, ZNF782, SLC35E3, UNC45A, PDGFRA, PALM, HERPUD1, LRPPRC, ARIH1, FOXP4, ATG16L1, ATP11A, ZNF677, ADGRA2, CCR1, PIK3CD, SCARB1, LRMDA, LDLRAD3, TMEM154,
EXD3, AAK1, KANK1, PPP6R1, LONRF3, ZNF337, STEAP3, PRG4, AJUBA, SPG7, NDUFA11, SLC25A16, MTFR1L, INPP5K, SCYGR1, MON1A, DNAAF6, C20orf141, ZMYND8, TRIP6, AQR, USP6NL, BLVRA, ASPN, SLC25A1,
CCNI, SSTR5, SDR39U1, MON2, ALDH3B1, CAPS, ATL3, TENT2, USP9X, FRAS1, LARS2, WDR45, GON4L, SRRM5, SLC22A4, PCGF3, ATP2A2, ARHGDIB, LMO4, RNMT, SS18L1, GPR87, NXPE3, KIAA2012, ADIPOR1,
TKT, ARHGAP11B, TLE4, PIGP, MRPS16, CDC42BPB, PUSL1, FOLR3, SLC35G2, HSD17B4, EEF1B2, ME3, TMPRSS11D, IFFO1, CYTH1, HACD1, SUOX, ARHGEF1, HMGN3, NOSTRIN, ARHGDIA, DOCK6, TCEA2, C6orf120, PTPN4,
TMEM141, RPS18, APOBEC3D, DENND2B, TWSG1, MADCAM1, YWHAB, S100A13, VPS28, ZNF622, FAM133B, S100PBP, SCEL, ANKMY1, EMC8, WASHC2A, KRT80, WDR73, MEIS2, TMEM116, SESN1, ECI2, OSGIN2, ANAPC11, ASAH1,
PRSS23, USP41P, ITPRID2, CRYL1, DNAJA2, LGALS8, FAM107A, MIEF1, ELF3, PAWR, DTNB, NFKBIB, PARP3, LAS1L, EMC3, ARRDC2, PPP1CA, TSPO2, TBR1, UBE2J1, ARMH3, GNB5, COPS7A, NEURL1, MBD5,
HYCC2, SAXO5, REV1, KCTD20, COLGALT1, SLC39A6, HOXB3, PABPC1, YAP1, ZBTB7C, QNG1, GNB1L, MBTPS1, ABHD2, IL1B, HIVEP1, UBE2V2, PCSK7, RAD54B, SHPRH, CYP4V2, C9orf85, TMC7, ZHX2, LRRN4,
GCC2, ASXL1, TMEM135, SYNJ2BP, SLC66A1, RIN1, MAGIX, KREMEN1, ZNF160, NEK2, POLR1G, WBP4, DNAJB2, SMG7, CELSR3, NR1H2, TCP1, NUMA1, GADD45B, TMEM232, ACAD11, PROSER1, COX6C, IL40, FGGY,
DCUN1D5, CELSR1, HSPA4, DPF2, ARIH2, MYL11, CEP104, TASOR2, ZSWIM5, ARMC8, SMAD7, MTIF2, RPL23A, RNF215, NIPSNAP3B, NR2C2, ERBB4, MYO5B, AMPD2, APAF1, ZNF480, BCL2L13, MTRF1L, COL28A1, LEKR1,
SMIM10L2A, MUS81, ACAA2, NOC3L, DTNA, SDF2, C8orf44, CALM2, PLAAT2, KCTD10, SLC4A7, LAMTOR2, STX1A, MRPL58, RSBN1L, SPAG1, SMARCD1, ROBO3, BLOC1S5-TXNDC5, RNF224, MTMR12, NRDE2, ASAP1, CFB, CDKL1,
MACC1, POGK, SLC35A4, ABHD14A, TTC33, ICMT, UBE2E3, LCN12, HILPDA, BCR, FAR2, STRADB, CCDC174, ZNF816, TIMM50, PTPRZ1, FAXDC2, GLDN, MAML3, HSP90B1, FUT8, NDRG1, TNS2, PLD1, NLRP14,
DDX60L, LGALS3BP, SDC2, EXOSC7, RBPJ, CALR3, BMP1, MID1IP1, GANAB, SLC25A13, VPS52, RANGRF, TRBJ2-7, KIAA0586, GJB3, TTL, FABP3, C4orf33, KIF1B, THAP3, LTB4R2, CFI, WWP2, PPM1J, PDRG1,
TMED7, NIBAN2, SMAD1, OAS2, NEMF, STEAP1, ANXA1, PIDD1, CCDC146, SULT6B1, ARHGEF40, UBE2I, C3orf52, SPATA7, ATP10A, TMC1, IFT46, LYSMD4, ABHD14B, HIPK2, HSD17B14, NTHL1, MALT1, BLOC1S1, FYCO1,
HS3ST3B1, CD276, SNX29, SLC2A6, PRKACA, KIFAP3, EIF4E, ITPKC, ATXN1, PKD1L2, RAET1E, KRTAP2-4, LRTOMT, C6orf136, MRPS28, PLEKHM1, NRG4, SYT12, PRICKLE4, RNF103, REPIN1, MYEOV, UBE2R2, AKAP9, PPP1R21,
CLK2, TBX3, ARSA, NMRAL1, CD2BP2, HLCS, TBC1D5, NUP93, EIF2AK1, CIZ1, UNKL, SPTSSB, AIM2, WFIKKN1, TOMM70, ARL14EPL, ZNF687, NARF, BEST3, REXO4, PLSCR1, UBE4B, KLHL12, SLC4A8, PHKG1,
CLSTN1, ZNF233, FFAR4, CBX5, CPB1, SIAE, EPN1, SAP30BP, PRICKLE3, MAPK14, NKAP, GPR137, ACOX3, AFMID, ZNF326, RNGTT, TRIP12, SRP14, TRIM62, PLAA, TMEM53, LIMA1, UBN1, TTI2, ZNF611,
IL10RB, KRT79, CSPG4, FAM156A, GNG5, KCTD9, OBI1, PURA, FIBP, RPAP3, PSMD7, SAFB, ARL14, TMEM161B, WAS, MIMS2, LTBP3, SRPRA, CFAP47, ZP4, MICOS10-NBL1, APOA5, P2RX6, CD164, SHARPIN,
MARF1, RCOR2, SELENBP1, ZFP90, CYRIB, TINF2, ENPP3, VIM, SYTL2, FGF13, ADHFE1, OPTN, TAPBP, RALGPS2, RAB11FIP2, HIP1R, AGFG1, CCDC192, HEXIM2, KATNA1, ELF4, CAPN8, SYNE2, RABGEF1, SZT2,
ZNF639, AP4M1, TAOK3, NDUFB1, LOXL4, CACTIN, TMEM86A, MAP3K20, TBC1D10B, SLC25A10, ATP13A3, CPT1C, ATP8A1, UPRT, PUS1, RANBP17, AMIGO2, CDCA5, STYK1, ARHGEF2, CPTP, ANKRD37, PES1, EVI2B, TRIM44,
PROM2, HMCN1, SP7, RAPGEF1, BHLHE41, UPP1, PCBP3, ZFYVE9, SYBU, PBLD, SIDT2, TBX10, PARP9, RNF11, AOPEP, ARHGEF6, SLC1A7, IARS1, TATDN3, PHYHIP, HEXB, MOCS1, LYPD1, PPIH, MTHFD2,
SEC14L2, ZNF575, MGAT5B, NAPG, SLC24A4, SYNJ2, TTC23L, ZDHHC18, KIF16B, YWHAG, UBALD1, MYO15B, COMMD3, PAN2, DR1, DYNLL1, PMAIP1, ZNF709, NRDC, HES4, CCPG1, PLEKHA3, MFSD6, HSF1, CDKN1B,
ATOSA, CLSTN3, DENND6A, DDX31, ACTN1, RRM1, CDIN1, CNN3, PRDM10, NF2, RGS4, GTF2IRD1, HYAL4, NR4A3, PHTF1, NUSAP1, IL11RA, AP5M1, FECH, C11orf24, PTGR2, CLK3, SRI, KCTD2, ZNF224,
SIPA1, CD44, NXT1, TERF2, AXL, RALB, KRABD2, CENATAC, MEIG1, BCL9, MOK, PTGER1, SNX5, SPRYD3, GALNT18, CEBPE, MTFR2, ZNF414, PLOD2, DFFB, TPM1, FAM47E, RCN2, SERPINB2, CHD3,
TMEM179B, TTC32, HUS1, FUBP3, IGFBP3, ATP11C, RNF220, H4C1, SOBP, PDS5A, ZUP1, LOXL2, CLIC4, RASGRP3, MAPK11, SCG2, RHOV, TIPIN, XPA, ACIN1, KCNIP3, MAD2L1BP, CRAMP1, TSNAXIP1, TRAJ59,
MAB21L3, RHOG, SBNO2, SSR1, ETS1, DECR1, CIT, LBHD1, DNLZ, FNDC3A, SEC62, KDSR, G6PC3, COQ5, ZNF44, DGCR2, CCDC24, ALG12, RBM3, SCAF1, DENND2C, NEMP2, PLEKHG2, LSM1, NPEPPS,
CFAP97D1, AP1AR, MAGOH, SCD5, NHEJ1, SLC6A6, QRICH1, SMIM2, ZNF496, TRIOBP, PSCA, ANKRD2, C1QTNF6, SMOX, PRKAB1, INPP4B, NAMPT, IER3, COG5, PELP1, ZNF443, SERP1, UBR4, CGN, GPCPD1,
BCAR1, CIMIP1, SMIM36, TMC8, LRRC49, ADAP2, LAMTOR1, SAAL1, RAB4A, RPL27A, DNAH7, DCAF7, FASN, LZTFL1, CA12, FAM167A, NME2, ACBD5, TBC1D4, MSRB3, RCN1, NCOA7, RFC5, UQCR11, PLXNA4,
ESYT3, SKIC2, SETD2, TLE6, ASF1B, RSRP1, TEN1, SLC75A1, RCL1, HSPB1, IL1RAP, TNIP1, SLC49A3, NRP1, ISG20L2, MRRF, VPS35L, RBM15, OXA1L, PRMT2, GPR108, ANKH, GSTA4, SYCE3, LDLR,
TELO2, SIGLEC15, NIT2, CIRBP, ACTG1, PPCDC, RNF10, HERC1, USP3, LAT2, NME1, TMED10, SNRPE, ABHD4, RNF5, CNST, CCDC159, GAB1, CEP290, TPPP3, EML2, SVIL, ATP6V1E2, TSGA10, CD47,
CCDC61, GMPPA, FN1, TRAJ61, RALGPS1, PLK2, ARHGAP31, ITPR2, MUC22, OVGP1, TTC31, GPX4, DNAJC11, TRIM21, ANO1, GATA6, INTS11, POLG2, CRK, SLC41A1, BEGAIN, ZFP2, MINDY1, FKBP7, ALKBH7,
CEP68, FCRLB, GRWD1, PKNOX2, MBOAT7, KLF16, HSF2, CARD19, SEMA5A, TMEM134, IGF2BP1, IQCE, PABIR2, CTR9, THADA, POP5, TNXB, SETD4, ANXA4, TMEM181, KMO, FBXO32, BRAP, DCK, MLST8,
ACYP2, POLDIP3, DNASE1L1, PRAC2, PTPRH, KDM1A, RAPGEF3, SLC12A5, WDR7, UGT2B7, MYL12A, NDE1, FAM86B1, GIT1, TRIM69, ROM1, LHFPL1, RNF121, PPA2, BUB1B, PCGF5, PNN, PRCC, C18orf54, HS6ST2,
BCCIP, IL33, F2RL1, RALGDS, LSS, ATG7, ATG9B, IMPA2, VEZF1, NCAM2, CENPB, NEK7, SUN3, ZBTB10, CT62, CRTAP, TRABD2A, VPS26B, ATAD1, NCOA2, AGAP3, ADCK1, DLX3, COX7A2, FYB1,
HOMER3, CCT8, SEH1L, PHKG2, TNFRSF11A, SLC2A12, SACK1H, B4GALT1, BCAT1, NAT8, PARP10, OTUD7B, KCNC3, TEAD3, UCK2, CLTA, CACUL1, EPN2, KHDRBS3, DUSP6, P4HA3, RBM17, ICAM1, FCGRT, GALNT10,
DLG4, SUDS3, G2E3, SLAMF7, RANBP9, PRKDC, GOLPH3, MICAL3, CLMB, MFSD12, LAMB2, EP400, POMP, SP2, SLC41A2, BTBD2, SCN4A, CTSB, PMEL, CCDC33, SLC5A3, ARHGAP5, RBL2, EML3, SIRT5,
GATD3B, PCYT2, IRGQ, PRKCD, NDUFA3, ARF1, NUP62CL, P2RY2, KLHL27, CHMP3, CAAP1, APOBEC3B, STARD6, HOXC6, MRPS2, CNNM4, LRRC20, HIBCH, RCHY1, TMEM265, TRNP1, CROT, ZNRF1, DHRS9, IFNAR1,
ZC3H12D, CDK11A, HCST, IFT74, TCP11L2, PLCD4, TIPRL, SLC17A7, ZNF430, FHIP1A, ZNF83, TSC2, SESN2, INSIG1, ZNF701, LCMT2, ASB6, PCNX1, MAST1, FAM221A, MX2, CTDSPL2, CARNMT1, POLR3K, ADGRL2,
ZMAT1, UBL5, KANSL3, MGRN1, NECTIN1, PLCD3, TAMM41, RGMB, JAKMIP1, ANO8, SFXN5, PCDHA12, NBN, NUP50, RIMOC1, TUBG1, OGT, PPP1R13L, C2CD4D, CFAP91, SH2D2A, ARNT, ANAPC16, CISD3, MBNL3,
NAA40, BCL10, PA2G4, AURKA, EFNA4, AFAP1, USP47, CPA6, WDR59, CPSF2, CDK5RAP2, SF3B1, ECM1, SMYD5, TUBB3, CYP26C1, AKR1A1, N4BP2, HSPA5, SDHB, UBE2S, CCNC, ERCC5, ANKRD1, GOT1,
AGMAT, DNAJC9, FAM161B, FHL1, PRPSAP1, PTGES3, XKRX, ZNF629, OPHN1, HHATL, PHF20L1, CNTN1, NDP, CARD10, CD79A, NR3C1, HSD17B7, SP100, TTF2, HECW1, P4HB, RBBP5, RHEB, BRD2, ZNF669,
PACSIN2, RNASEH1, CP, ST3GAL1, ENTPD5, ALAS1, MRPS17, LIPH, LARS1, CADM2, KRT7, ROCK2, SAMD8, CPQ, MRPL12, WNT7B, CTSZ, ADSL, EVPL, TMUB2, ARB2A, IARS2, ASDURF, MYDGF, GDF1,
TENT5B, CLEC2D, TAF1A, SLIT2, OGG1, TBC1D9, PALS2, ZCCHC2, NEDD4L, CACNA1A, ANXA11, GALNT9, IK, PLK3, AMACR, FBXO28, GSE1, POM121, FBXL12, CARF, GDPD1, RBM8A, TRIM58, GSPT1, TMEM9,
MPHOSPH9, BNC1, MIGA1, LRRC23, GFPT2, CCDC7, COXFA4, HOXD10, PLEKHO1, TRAPPC13, KCTD18, OR2A5, LRRC41, RNF139, ZFR, TMEM254, ERGIC1, ACKR3, FCRLA, KPNA1, MED28, LRWD1, MAST4, DONSON, NT5DC3,
FLI1, TRIM11, CAMSAP1, CLIC3, GDPGP1, NGRN, APOOL, PLEKHG4B, PHGDH, RBMS1, PRR4, CBL, ZBTB7B, CEP43, PEX12, LMF1, CAPN1, CCSER2, REN, PLXNB2, BAIAP3, ST3GAL4, MPG, SH2D4A, PAMR1,
BMP6, MDC1, CST3, HMG20A, AIRE, NDUFS6, ACTMAP, GSK3B, DMAC2L, SLC16A5, SGO2, PICALM, TEAD2, ZSCAN31, GPRC5C, REL, ZNF746, GTPBP2, UST, MACROD2, PTDSS2, NREP, CXCL2, RPS27, MSRB2,
RALGAPA2, PI4K2A, KIF21A, LRP5, KCTD4, NDUFAB1, CD151, ACSL6, RNF19A, ENDOG, SLC22A11, ZDHHC17, HOXA11, CTSL, HBEGF, JARID2, SLC9A8, CENPQ, AZIN1, TULP2, ATP7A, P4HA1, YWHAZ, OXCT1, CPPED1,
SEL1L2, GALNT12, HSD17B2, ANGPTL4, RASSF4, GLRX, TMEM74B, ZNF76, ITIH4, HDAC9, LMNB1, MTA2, CREB3, ZNF576, PLEKHF1, WDR12, ZNF644, DCP1B, MIDEAS, ZNF530, GIN1, RTL3, PLA2G6, TAF11, PIGK,
ZNF230, ZBTB17, ALG5, STX6, SEMA7A, COBL, MELK, TYSND1, TIMP1, JUNB, RPEL1, MYORG, RPS6KA5, SLC45A4, PHLPP1, PLIN2, RTL8C, ZNF410, CMTM7, C18orf32, SLC27A1, TRDJ1, MRPL2, PPP1R9B, IGF1R,
ZZZ3, BCL7C, MRPL38, PKHD1L1, FOXP1, SYNC, ABCF1, NINJ2, SH3TC2, POLD3, YTHDF2, BCL7B, SIX4, DISC1, ELL3, NFYC, PDCD10, H1-10, XPNPEP3, DFFA, NDUFAF3, ANO10, S1PR1, SNRPA, ERCC1,
MTHFR, TRAV13-2, SCMH1, GPAT4, GATA4, CNOT11, DTWD2, LENG1, BUD13, MANBAL, SGPL1, ACOT8, TWF2, GASK1B, ZFAND4, ZC3H12A, RUFY1, MAGI3, TSPAN5, GRIN2C, MPHOSPH10, WHAMM, PRORP, ATP2A3, NRP2,
AFF1, NUP88, NFIB, MLLT1, DNMT3B, GRINA, PABIR3, MAP3K7CL, PLEKHG4, TMEM39B, FASTK, ATRN, IL12A, ZNF319, MED26, HADHB, PHKB, AMPD3, RNFT2, EAF2, STRA6, TTC1, BACH1, CD22, IL5,
AP5Z1, TMEM127, ECD, ZRANB2, RASSF6, SARM1, PPP1R15B, SHBG, CD40, CAPZB, CYP26A1, MRPS18A, MICOS10, UGGT1, SFXN4, TMCC3, FBXO24, STRN4, KCTD15, LMO7, KCNIP4, TCF7L2, FKBP14, MET, HECTD1,
SLC16A9, ARPP19, YAE1, TOB2, INPP4A, RSPH3, TBL2, GBA2, FOXN2, RAD51B, KGD4, MTHFD2L, ZBP1, BAG4, EYS, PLSCR5, MINDY2, PTER, SUN1, TMEM143, SYF2, ZNF182, RADX, PRPF38B, SIX5,
NAGS, SCP2, TLK2, SHF, NDUFB3, NT5DC2, DNM1, CAMK2G, PRCP, FBP1, FBXO31, PRKCSH, DHX36, ZNF106, SLC25A29, CRYZL1, PHC2, EIF3M, PATZ1, TMTC3, RASD2, CTSF, FILIP1, SPCS1, ARHGEF16,
TMCO1, ALDOA, RTL10, COTL1, BMAL2, NELFE, STK11IP, KCNN4, AKT1, SRSF2, SYMPK, COQ8B, STX10, SPATS2, MMP1, RPL4, NACA, PGAM1, TRIP4, TIPARP, XPOT, GMDS, ZHX3, EFNB1, PIPOX,
THSD4, NEU1, CASS4, PLEKHN1, YOD1, GPR160, TDRD3, MEGF6, ARHGAP4, ADSS1, CNIH3, ZBTB20, INHBE, OSMR, ELMOD2, CASP8, TGM2, EHD1, PITPNM1, TMEM43, SNAPC2, NUAK2, SPSB2, C2orf76, POLR3E,
FBLN1, CRKL, DMAP1, MSRB1, EDIL3, GCH1, LCORL, MDK, KAT6A, ZNF503, RGS2, EEF1AKMT4, ATP8B2, KIF26A, C4orf46, PARD6B, FZD4, RAB31, NLK, IL12B, SEMA3B, REM2, TMCO4, NUP42, CDC42SE1,
CEP57L1, SCOC, ZNF16, MEX3A, SMAD3, ACTN4, TWIST1, GCNT2, ABCD2, UBFD1, TMEM263, CLUH, SLC25A5, RPL23, RNF185, E2F3, CDK18, PPP1R3B, CD274, ZNF740, F11R, RBAK, TMEM175, RPS6KA1, THOC6,
UTP4, ABHD6, STAB1, ARG2, NUP155, KEAP1, PDSS2, SF1, TSLIG3B, SWAP70, TMOD3, PRDM15, IQCK, DHCR7, TRAF4, BLTP2, ELK4, PCDH7, EIF2S1, THAP6, BTBD19, OSCAR, PCBP2, SRP72, HYAL3,
ZNF664, TNFRSF10C, TLE2, JMY, MTFR1, TEFM, EIF5A2, LASP1, ECI1, GTF3C3, BNIP3, C10orf90, SLC22A23, SIKE1, RPRM, RBM6, SP5, USP33, IL7R, ICE2, FZD5, FDXACB1, ETV6, TXNDC9, APP

Transcription factor: DAXX (death domain associated protein)
